microRNA set: GO0010976 positive regulation of neuron projection development
Species: Mus musculus
Database: miEAA, miRWalk GO mature

microRNAs (25):
- mmu-let-7b-5p
- mmu-miR-122-5p
- mmu-miR-124-3p
- mmu-miR-136-5p
- mmu-miR-149-5p
- mmu-miR-15a-5p
- mmu-miR-181a-5p
- mmu-miR-190a-5p
- mmu-miR-19b-3p
- mmu-miR-223-3p
- mmu-miR-24-3p
- mmu-miR-26a-5p
- mmu-miR-301b-3p
- mmu-miR-30e-5p
- mmu-miR-324-3p
- mmu-miR-340-5p
- mmu-miR-34b-5p
- mmu-miR-34c-5p
- mmu-miR-362-5p
- mmu-miR-425-5p
- mmu-miR-449a-5p
- mmu-miR-541-5p
- mmu-miR-758-3p
- mmu-miR-7b-5p
- mmu-miR-9-5p
